Organism: Homo sapiens
Source: Human Phenotype Ontology gene annotations

Genes with this phenotype in their diseases (2):
- DHX37 (DEAH-box helicase 37): Testicular regression syndrome (ORPHA:983, very frequent)
- TRAIP (TRAF interacting protein): Seckel syndrome 9 (OMIM:616777)

Phenotype: Agonadism
Absence of sex glands (gonads are the organs that produce gametes; testis in males and ovary in females).
Identifier: HP:0008633
Synonyms: Absent gonadal tissue; Gonadal agenesis
Parent terms: is a Abnormal internal genitalia
